# polyprenyldihydroxybenzoate methyltransferase activity

Organism: Pseudomonas aeruginosa PAO1
Source: Gene Ontology annotations
Aspect: molecular function
Evidence codes: IEA electronic annotation

Catalysis of the reaction: a 3,4-dihydroxy-5-all-trans-polyprenylbenzoate + S-adenosyl-L-methionine = a 3-methoxy,4-hydroxy-5-all-trans-polyprenylbenzoate + S-adenosyl-L-homocysteine + H+.

Genes annotated directly (1):
- ubiG (ubiquinone biosynthesis O-methyltransferase): enables, IEA

Identifier: GO:0010420
Synonyms: 3,4-dihydroxy-5-polyprenylbenzoic acid O-methyltransferase activity
Parent terms: is a S-adenosylmethionine-dependent methyltransferase activity
